# serotonin:sodium:chloride symporter activity

Organism: Rattus norvegicus
Source: Gene Ontology annotations
Aspect: molecular function
Evidence codes: IBA biological aspect of ancestor; IDA direct assay; IEA electronic annotation; IMP mutant phenotype; ISO sequence orthology

Enables the transfer of a solute or solutes from one side of a membrane to the other according to the reaction: serotonin(out) + Na+(out) + Cl-(out) = serotonin(in) + Na+(in)+ Cl-(in).

Genes annotated directly (3):
- Slc18a2 (solute carrier family 18 member A2): enables, IBA
- Slc18a1 (solute carrier family 18 member A1): enables, IDA PMID:16926160; IBA
- Slc6a4 (solute carrier family 6 member 4): enables, IDA PMID:10407194; IDA PMID:10716733; IDA PMID:11709063; IDA PMID:12220705; 7 more

Identifier: GO:0005335
Synonyms: serotonin transmembrane transporter activity; sodium/serotonin symporter activity
Parent terms: is a monoamine transmembrane transporter activity; is a sodium:chloride symporter activity
